Organism: Caenorhabditis elegans
Source: WormEnrichr library GO Biological Process AutoRIF Predicted zscore
Set type: genes predicted for the term from their co-expression with genes already linked to it

Genes (200):
act-2, aly-2, aptf-3, ari-1.4, arle-14, asfl-1, B0205.9, bath-2, bath-41, bath-42, bub-3, C08F8.3, C08H9.16, C13G5.2, C17E7.9, C27D8.4, C42C1.8, C49F5.6, C50B6.3, C50E3.12, ccch-3, ccep-97, cdc-25.1, cdk-1, ced-2,
cfp-1, chk-1, cmt-1, cpna-3, cpsf-4, crn-1, ctf-4, cyb-2.1, cyb-2.2, D1007.8, D2030.8, dnj-11, dnj-23, dnj-5, dpl-1, dsb-2, dscc-1, dut-1, DY3.8, eco-1, EEED8.3, efl-1, egc-2, era-1, ergo-1,
eri-1, ess-2, F07H5.10, F09G2.8, F10E9.3, F14D7.2, F14H3.3, F14H3.4, F14H3.5, F14H3.6, F18A1.7, F23D12.2, F26A1.1, F26G5.1, F40G12.11, F41G3.6, F44B9.8, F44E2.7, F46B6.5, F48A11.4, F52B5.2, F54D10.7, F55H2.7, F56F11.4, fbxa-170,
fbxa-206, fbxc-47, fem-3, fsn-1, fzy-1, gfl-1, gld-3, gpd-1, H04D03.2, H31G24.3, hal-2, hil-4, hsr-9, ifet-1, ints-7, inx-22, isw-1, jhdm-1, K05C4.7, K07A1.17, K09E3.7, klc-1, lag-1, leo-1, lin-54,
mbtr-1, mcm-10, mcm-3, mcm-4, mcm-6, mcm-7, meg-3, meg-4, mei-1, mes-4, mett-10, mex-6, mig-32, mig-5, mop-25.3, mre-11, mrg-1, mys-1, nasp-2, npp-18, nse-4, orc-1, orc-4, orc-5, otub-3,
otub-4, pash-1, patr-1, pcn-1, pen-2, picc-1, pid-3, pig-1, pigv-1, plk-1, pos-1, psf-1, psf-3, puf-7, R05G9.3, R05H5.3, R11H6.5, rad-51, ran-1, rbbp-5, rcor-1, rfc-1, rfc-3, rfc-4, rif-1.1,
rpa-2, rpb-3, rpt-2, rtfo-1, ska-1, slfl-3, slx-1, sna-2, spr-2, ssup-72, suds-3, sumv-1, sun-1, sut-6, swsn-2.2, T04A8.8, T05F1.2, T10B11.8, T12G3.6, T19H12.2, T24D1.2, tbg-1, tbp-1, tdp-1, tdpt-1,
tim-1, trul-1, tsp-12, tyms-1, usip-1, usp-14, usp-46, W02D7.5, W03C9.2, W06B4.1, wdr-4, wee-1.3, Y106G6H.6, Y119C1A.1, Y14H12B.2, Y24F12A.1, Y37E11AL.3, Y42H9B.3, Y52E8A.2, Y54G2A.12, ZC53.1, zen-4, zif-1, ZK688.9, ztf-8

Gene list: nucleotide-excision repair, DNA incision (GO:0033683)
